ZNF214 (zinc finger protein 214)
Homo sapiens, ChEA3 tissue library, innate immunity

Content: genes co-expressed with the factor in samples of this tissue

Co-expressed genes (300):
RTP1, MTATP6P27, ANKRD18CP, LETM1P2, CTD-2026G22.1, MTCO1P17, LDHAL6EP, RP11-54I5.1, ELOBP4, RSL24D1P11, AC105342.1, MAS1LP1, RBMY2CP, RBMY2DP, RBMY2AP, KRTAP9-1, GRXCR1, RP6-22P16.1, AC006366.3, OR2K2, RP11-1079K10.1, AC016561.1, RP11-536C10.20, SAR1AP3, RP11-440D17.6,
CTB-25J19.1, RP11-216M21.4, CH507-210P18.3, RBMY2BP, TMPRSS11GP, SPATA31D4, DPRX, TCP11, RP1-151B14.9, SPATA31D1, CH17-13I23.1, GRAMD4P7, SLC9B1P4, ISCA1P2, DEFB122, COPS5P1, OR7E111P, CFL1P6, RPL7P56, RP11-404K5.2, KRT35, RPL12P42, CILP, FOXD4L4, FRG2KP,
AP004289.1, FREM3, CTC-448F2.6, SRP72P2, RP11-390P2.2, SIGLECL1, DSG4, RPS3AP34, NHP2P1, CHCHD2P9, RP11-266L9.6, GOLGA8VP, PGAM1P7, SCML2P2, CNTNAP3P5, ALG1L6P, SMCO1, PGAM2, NBPF7P, RPSAP14, ATP12A, TPTE, RP11-350E12.5, DCDC2B, RP11-23J9.6,
RP11-294C11.2, DNAJA1P5, RP11-766F14.2, R3HDML, TLL1, RP11-403I13.4, SLC5A11, RP11-697E2.7, ANGPTL3, TCF3P1, FAM110C, TMEM179, TLK2P1, SDCBPP1, KRTAP5-11, RNF17, NOC2LP2, HSPB9, DNAJC19P5, TMPRSS15, ZNF572, PPP1R26P1, SHBG, PABPC4L, AMY2A,
BFSP2, RP11-1109M24.13, HIGD1B, LRRC71, HNRNPA3P11, RP1-261D10.1, CALCB, NOC2LP1, RBMY2FP, CDC7, HCG9P5, RP11-532L16.1, GTPBP3, SEPTIN7P1, RP11-526D8.7, WASHC2FP, RP11-467J12.2, PAX6, IL9RP3, RPS26P28, FAM30B, SETP11, RBAK, NT5M, GOLGA6L7,
SOWAHA, NDUFB5P1, XXCOS-LUCA11.5, CATSPERT, NEMP2, TYR, PTPRQ, RPL7P15, RP4-800G7.2, AC079807.3, CFAP47, SPATA31D3, AGAP4, BEND4, SLC26A7, LY6G6E, L3MBTL2, RP11-694I15.7, TAS2R30, OTOGL, RP11-12J10.3, QRSL1, MCHR2, RP11-212D19.4, RP3-454G6.2,
GRK7, TRAF5, ARHGEF35, UPP2, DDHD1, RP11-163E9.2, DOK7, ARGFXP1, PPIL2, ANKRD18B, PA2G4P4, RP11-462D18.2, ZBTB20, INTS7, FRG2C, MSTO2P, EHD3, CWF19L2, PDE6C, SSX3, DGCR5, GLIPR1L1, RP11-318C24.1, ZNF500, BRAP,
AC093162.5, RP11-401E5.2, RPUSD2, TCP11L2, PABIR1, RP11-89K11.1, RPL21P134, ZNF345, RPL13AP6, CYLC2, FLRT1, KRT19P2, KLKB1, RP11-242D8.2, WBP2NL, DNAH6, FUNDC2P4, DNM1P46, ZPR1P1, KAT14, PLA2G10, FRG1EP, RP11-78H18.2, STN1, INSL4,
RP11-495P10.10, DEDD, IMMP2L, RPS4XP5, WWC3, PPOX, MKRN9P, RP11-64C12.3, SLC39A5, ANKRD34C, TMPRSS2, RP11-383G10.3, CEP44, STAP1, TRDN, PIK3IP1, FBN3, GRAMD1C, HEPHL1, UBTFL8, CLP1, GRAP, RP11-266I3.1, VPS36, PCDHB13,
TTC9B, RP11-142C4.5, NANOGP1, RP11-430L17.1, C20orf96, PHOSPHO2, AP000281.1, C1orf141, SAPCD1, SCN5A, RP11-362F19.2, INPP5E, TTBK1, HDHD3, CTD-2501B8.1, RUNDC1, HTR1D, TNFSF11, VILL, ASB11, AP000687.1, ETNK2, LRRD1, FAHD2CP, GPAA1P2,
LAMB4, CNTN5, CDHR2, PIH1D2, BTN3A1, GNGT1, PCK1, RSPO3, GLYATL1P1, RP11-231P20.6, NBEAP1, OMA1, POLR2M, AL596220.1, MAGIX, HCG27, AL022397.1, QSOX2, TADA1, BBS10, MTRNR2L2, SNED1, UNC45A, PACRG, ZNF501,
TCERG1L, XX-CR54.1, PYROXD1, OR13I1P, RANBP17, PAX1, PMM1, CTXND1, LINC02210, PVRIG, OXGR1, AOC4P, DORIP1, RP4-814D15.2, RNF180, TMX2, NCKIPSD, IGHVII-44-3, MAEL, FAM86C2P, CPSF6, DRC3, TPM4P1, CALML4, CCDC158
